Organism: Mus musculus
Source: Rat Genome Database disease ontology annotations
Evidence codes: IAGP association of genotype and phenotype; ISO sequence orthology

Genes annotated directly (4):
- Coasy (Coenzyme A synthase): ISO from ClinVar PMID:28492532
- Kifbp (kinesin family binding protein): ISO from ClinVar PMID:25741868
- Myo15a (myosin XVA): IAGP from MouseDO; ISO from OMIM; ISO from ClinVar PMID:11735029; 1 more
- Otof (otoferlin): ISO from ClinVar PMID:25741868

Disease: autosomal recessive nonsyndromic deafness 3
An autosomal recessive nonsyndromic deafness that is characterized by prelingual onset with severe to profound, stable hearing loss and has material basis in mutation in the MYO15A gene on chromosome 17p11.
Identifier: DOID:0110488
Synonyms: autosomal recessive deafness 3; autosomal recessive deafness 3, neurosensory nonsyndromic recessive deafness 3; autosomal recessive nonsyndromic hearing loss 3; DFNB3; neurosensory nonsyndromic recessive deafness 3; NRSD3
Parent terms: is a autosomal recessive nonsyndromic deafness
